Organism: Homo sapiens
Source: Rat Genome Database disease ontology annotations
Evidence codes: IAGP association of genotype and phenotype

Genes annotated directly (1):
- NR5A1 (nuclear receptor subfamily 5 group A member 1): IAGP from ClinVar; IAGP from OMIM; IAGP from ClinVar PMID:25741868

Disease: spermatogenic failure 8
A spermatogenic failure that is characterized by autosomal dominant inheritance of azoospermia or moderate to severe oligozoospermia that has material basis in heterozygous mutation in the NR5A1 gene on chromosome 9q33.
Identifier: DOID:0070169
Synonyms: SPGF8
Parent terms: is a autosomal dominant disease; is a spermatogenic failure
